# Excitatory neuron, Embryo

Organism: Mus musculus
Source: CellMarker 2.0
Tissue: Embryo
Condition: normal

Marker genes (2):
- Ntng1 (netrin G1): experiment (PMID 30787437)
- Ca10 (carbonic anhydrase 10): experiment (PMID 30787437)

Cell Ontology: CL:0008030
Papers: The single-cell transcriptional landscape of mammalian organogenesis. Nature 2019 (PMID 30787437)
